# CCCUCGU

Organism: Homo sapiens
Source: miEAA, miRBase Seed family mature

microRNAs (1):
hsa-miR-4655-3p
